Organism: Homo sapiens
Source: DisGeNET, all sources
Class: Disease or Syndrome

Score below 0.1, mostly text-mined (7):
MMP13, ACAN, MATN3, MMP9, PRSS2, COL27A1, MIR455

Disease: Collagenopathy, type 2 alpha 1
UMLS: C2931073
